Organism: Bos taurus
Source: Gene Ontology annotations
Aspect: cellular component
Evidence codes: IEA electronic annotation

Genes annotated directly (1):
- ITGAM: part of, IEA

GO term: integrin alphaM-beta2 complex
An integrin complex that comprises one alphaM subunit and one beta2 subunit.
Identifier: GO:0034688
Synonyms: alphaM-beta2 integrin complex
Parent terms: is a integrin complex
